Phenotype: fragmented nucleus during meiotic cell cycle
Species: Schizosaccharomyces pombe
Database: PomBase single-locus phenotype annotations
Description: A cell phenotype in which  the nucleus is broken into multiple small fragments, smaller than a normal nucleus, during the meiotic cell cycle.
Identifier: FYPO:0004929
Synonyms: nuclear fragmentation during meiotic cell cycle
Parent terms: is a fragmented nucleus

Genes whose perturbation gives this phenotype (1):
- meu14 (sporulation specific PIL domain protein Meu14): meu14delta (deletion, microscopy) PMID:20410137
